Organism: Homo sapiens
Source: Enrichr library DisGeNET
Set type: genes associated with a disease
Resource: https://www.disgenet.org

Genes (53):
ABCC1, ADAMTS9, ANXA2, APC, BCL2, BPIFA1, CDH1, ERCC1, ETS1, F11R, FLNA, GJA1, GORASP1, GSTM1, GSTT1, HGF, HLA-DRB1, HLA-DRB4, IL23R, IL6, MAP2K7, MARCKSL1, MDC1, MIR100, MIR145,
MIR21, MMP2, MMP9, NFKB1, NFKBIA, NNMT, OSCP1, PDLIM7, PIK3CA, PIK3CB, PIK3CD, PIK3CG, PLK1, RELA, SAA1, SLIT2, SMAD3, STAT3, SYT1, TERT, TNFRSF10A, TP53, TRIP6, VEGFA, WLS,
WNK1, XRCC3, YBX1

Set: Malignant neoplasm of nasopharynx
